cortical endoplasmic reticulum
Saccharomyces cerevisiae S288C, Gene Ontology annotations

A cortical network of highly dynamic tubules that are juxtaposed to the plasma membrane and undergo ring closure and tubule-branching movements.

Identifier: GO:0032541
Synonyms: cortical ER
Parent terms: is a endoplasmic reticulum tubular network; part of cell cortex
Child terms with annotated genes: cortical endoplasmic reticulum membrane (4)
Aspect: cellular component
Evidence codes: IBA biological aspect of ancestor; IDA direct assay; IEA electronic annotation

Genes annotated directly (31):
- ARV1 (sterol homeostasis protein ARV1): located in, IDA PMID:23668914
- ATG40 (Atg40p): located in, IDA PMID:26040717
- DPL1 (sphinganine-1-phosphate aldolase DPL1): located in, IDA PMID:18487605
- ERF2 (palmitoyltransferase ERF2): located in, IDA PMID:16647879
- ICE2 (Ice2p): is active in, IDA PMID:15585575; IBA
- IST2 (Ist2p): is active in, IBA | located in, IDA PMID:23237950; IDA PMID:40550329
- LAM1 (Lam1p): located in, IDA PMID:26001273
- LAM4 (Lam4p): is active in, IBA | located in, IDA PMID:26001273
- LAM5 (Lam5p): is active in, IBA
- LAM6 (Lam6p): is active in, IBA
- LCB4 (sphinganine kinase LCB4): located in, IDA PMID:17686782
- MAY24 (May24p): is active in, IDA PMID:40601413
- MMR1 (Mmr1p): located in, IDA PMID:22119524
- OSH2 (oxysterol-binding protein related protein OSH2): located in, IDA PMID:20008566
- OSH3 (oxysterol-binding protein related protein OSH3): is active in, IBA | located in, IDA PMID:20008566
- OSH6 (oxysterol-binding protein OSH6): is active in, IBA | located in, IDA PMID:20008566; IDA PMID:23934110; IEA
- OSH7 (oxysterol-binding protein related protein OSH7): is active in, IBA | located in, IDA PMID:20008566; IDA PMID:23934110; IEA
- RTN1 (Rtn1p): located in, IDA PMID:16624861
- RTN2 (Rtn2p): located in, IDA PMID:17905927
- SAC1 (phosphatidylinositol-3-phosphatase SAC1): located in, IDA PMID:30785834
- SCS2 (phosphatidylinositol-binding protein SCS2): located in, IDA PMID:40550329
- SEI1 (seipin): located in, IDA PMID:18250201
- SEY1 (dynamin-like GTPase SEY1): located in, IDA PMID:19665976
- SFH5 (Sfh5p): is active in, IBA | located in, IDA PMID:16262726
- SIP3 (Sip3p): located in, IDA PMID:26001273
- TCB1 (tricalbin): located in, IDA PMID:22250200; IEA
- TCB2 (tricalbin): located in, IDA PMID:22250200; IEA
- TCB3 (Tcb3p): located in, IDA PMID:22250200; IDA PMID:23237950; IEA
- TNA1 (Tna1p): located in, IDA PMID:34498791
- YPC1 (phytoceramidase): located in, IDA PMID:24866405
- YSP2 (Ysp2p): is active in, IBA | located in, IDA PMID:26001273
